# MAPKAPK5 (MAPK activated protein kinase 5)

Organism: Homo sapiens
Source: KEA3, ARCHS4.coexp library
Content: genes co-expressed with the kinase across public RNA-seq samples

Co-expressed genes (300):
TSLIG3C, SPINK9, TMEM266, OLA1P2, GNRHR2, CHST6, ZNF891, ABCC9, EFCAB11, AP1M1, USP8, XPNPEP3, ZNF490, ATP9B, LY6G5B, PDE4C, CSPG4P12, KCNE4, REXO1L1P, ZNF829, ORC4, TFAP4, ZNF506, SCAND2P, HCAR1,
ZBTB3, ZNF397, EPB41L4A, PEAK1, LINC02210, ATXN3, MRPS17P1, OPRD1, FCF1, SLC27A5, CRPPA, ZNF791, CYB5R5, ORAI2, SCIMP, SLC35E3, ZNF8, ST3GAL2, LRRC57, ZNF70, ANKLE2, NEK5, PGBD4, RBM22P2, RILPL1,
FRK, CLN5, SPATA6L, ZNF785, SPRYD4, KPNA5, ASPA, ZNF101, ACOT11, ATP10B, KIR3DX1, PCDHGA6, TSSC2, ZNF774, RNFT2, ZNF471, ZNF793, GK5, MOGAT3, DLEU1, HERC2P5, CATSPERG, RPS6KA5, ZDHHC24, GRAMD4P3,
ZNF814, GTF2H2, AFG2A, ACBD7, ANKS4B, FUT2, SH2D3A, ADAMTS4, OR7E94P, ALG14, KCTD19, ORC6, ZNF383, SCLY, CACNA1A, LRIG2, COL28A1, INTU, GATD1, NDUFV3, NEDD4, RPAP2, MYLK3, DNAL1, CCDC122,
MCF2L2, TCAF2, POLR2J3, FBXL20, EXOSC6, CFAP74, HLA-DQA1, USHBP1, SLC60A2, LYRM7, C2CD3, SSTR2, MPV17L, AACS, GDPGP1, ZNF26, ADGRD2, ZBTB8B, DISP2, SHISA9, TOGARAM2, CHAF1B, SLC35A3, CHRNA7, HINFP,
IHO1, METTL21A, WDPCP, CDKL5, ZNF670-ZNF695, FRMPD1, TBC1D8B, OPA3, MORC4, PCDHA4, GEMIN6, DAPK2, NANOG, ZNF554, ADAMTSL3, SULT1B1, SLC28A2, GFOD2, NOL9, PSPN, GLB1L3, ZNF264, ATP1A4, CEP43, ZNF850,
ZNF320, GJC1, XKR9, HNRNPA1P54, SPIRE2, ZNF273, TAF8, PARP15, FAM227A, ZNF766, MTND4P30, CCNB3P1, CFAP54, INO80C, SPACA6, MIPOL1, TMEM45A, DMAC2L, FAM228B, HMGB1P39, ZNF716, NUGGC, OLA1P3, TCF23, CCDC150,
CFAP92, PPP5D1P, KCNK6, OPHN1, EFCAB12, CNR2, SLC9A4, ZNF431, CA5A, GOSR1, ZNF382, KLHL33, PDE12, FAM221A, METTL2B, FSIP2, TIGD1, BLOC1S6, YIPF4, CFAP69, SCAI, SMAD2, ZNF562, ZNF726, CYSLTR1,
ZNF283, AP4S1, MPLKIP, SFT2D2, GTF2IRD2, ZKSCAN3, ABCB9, BCAS4, MANSC1, CLN3, TCEANC2, WTIP, RAD51D, TMEM192, ZNF445, ZNF37BP, ZNF556, ASTN2, TRIM73, DMC1, RPAIN, MDM4, IZUMO2, ZNF674, ZBTB8A,
SBF2, HEMK1, HTN1, GABPB2, RASEF, KCNG4, LRCH3, DAND5, HERC2P8, PKD1L2, RPP14, CYP3A5, EBPL, TSPAN10, IRGQ, PCSK7, SUZ12P1, PLCXD1, KCNB1, PRR19, FBXO48, ODF2L, RDH13, ZNF844, MGAT4C,
RASGRP3, TLCD2, PEX26, LRRC74B, SLC14A2, DRAXIN, MORN3, CCDC30, AGO3, SPC25, KIF6, CNKSR3, MARVELD3, DHODH, ADAM32, OR7D2, ARL10, C5AR2, NMNAT1, CFLAR, NPFFR1, TMEM120B, ZNF519, CHST12, SFXN2,
PDZD7, ZNF527, CRYBB2P1, KIAA1328, RNF115, MTO1, P2RX5-TAX1BP3, TRIM72, ZNF713, TRIM41, ZNF587, XRCC2, CCDC125, NRDE2, HELB, ASB3, ZNF665, TTC7B, L2HGDH, ABHD1, ZBTB25, MSH5, TMEM182, TMEM212, NSRP1
